Transcription factor: TGIF2 (TGFB induced factor homeobox 2)
Species: Homo sapiens
Database: ChEA3 tissue library, lung
Content: genes co-expressed with the factor in samples of this tissue

Co-expressed genes (300):
BTG1, SYTL3, TERF2IP, DUSP2, PHF1, IL12RB2, RBM38, SNAI3, MATK, PCIF1, SH2D2A, P2RY10, B4GALT3, FYN, HMGB2, CYTIP, PDCD4, RHOH, SIAH2, RGS14, P2RY8, ARID5A, TIFA, DEF6, SIPA1,
PNRC1, TNFRSF1B, IST1, RP11-572P18.1, DAXX, PIK3IP1, RLF, ADORA2A, PITPNC1, HLA-A, RASSF5, KLHDC3, CREM, IGFLR1, SMAP1, ISG20, PIM1, CXCR4, RASGRP1, TBCC, ID2, PREP, S1PR4, TOMM20P2, TSEN54,
SMAP2, ZNF821, LIMD2, PTGER4, BCL2L11, ORAI1, RNF4, CD7, TRBC1, IL2RG, RUNX3, LPAR2, GFI1, PPP1R16B, CD247, ZNF335, FRAT2, LY9, DTNB, RNF166, KLRB1, GNG2, RORA, BLOC1S4, RELB,
HERPUD2, HENMT1, SKAP1, SLC7A5P2, AC125232.1, GABPB1, IL21R, ABHD17B, ZNF699, RP11-61L23.2, CST7, RASSF1, PRKX, ARFGAP3, ADAM8, GPBP1, BAK1, TSC22D3, PRF1, UBE2D3, CD96, PRKCH, TBC1D10A, MSL2, SOCS1,
TBX21, IL2RB, CAMK4, ANKRD37, JMJD6, ARHGEF3, MTFP1, RSBN1, CDC14A, ZNF296, LIME1, GATA3, NCR3, YY1AP1, TMEM183A, PAXX, HMCES, AC093838.4, STK17A, ABT1, TRAF1, DUSP10, PRDM1, ZFP36L2, NELFCD,
CORO7, RNF138, ITPRIPL1, PBX4, SLAMF1, ZNF394, BATF, NSMCE3, NELFE, ITGB7, IL27RA, CLEC2B, ITK, ICAM3, GTF2B, PDE4B, XCL2, HBP1, TRGC1, RP11-23J18.1, ARL4C, ACAP1, CDC42SE2, RPS2P5, TRAT1,
RASAL3, CRTAM, FNBP1, TAP1, PLEKHF1, KLHL28, PPP3CC, INPP5D, HECA, ACD, SLC71A1, SATB1, HLA-B, HOXC12, NHERF1, ZNF831, NFKB1, C21orf91, MPZL3, TDP1, CD5, CEP85L, KIF21B, GTPBP1, MAP4K1,
RGPD1, RPA2, EOMES, TREX1, STAT4, DDIT4, WTAP, PIM3, DEDD2, COL9A3, DENND1C, EPHB3, ZFYVE28, TRBJ2-2, ZNF222, RP11-75L1.2, PPP1R1B, IP6K1, FAM53B, TNFSF8, NFATC1, ADGRE5, AIP, LTB, SH2D1A,
MARCHF5, SELPLG, CPNE1, ARHGAP9, TNIP2, LPXN, SOX8, SLBP, SELENOK, BORCS5, PJA1, LCK, RAC2, RPS6P25, CLDN10, RALY, HLA-H, ARF6, ICOS, PIM2, CARMIL2, ROPN1, MARCKSL1, KCNN4, CXCR6,
POLR1H, RP11-651P23.4, OXGR1, CD6, TRAV13-1, KRT17P8, PPP2R5C, HNRNPC, FBXL14, IRF1, GZMB, ALDOC, TRBV18, SPSB3, MYLIP, SAP30, CIDEB, IL10RA, KBTBD2, HMGN1, CD48, IKZF1, RP11-276H19.4, TESK2, PSTPIP1,
RPS18, ZNF136, EEFSEC, FDCSP, OTX1, RASGEF1C, SOX10, SAMSN1, PRR27, GPR171, MEX3A, BTG3, OXNAD1, ADA, CD69, ZNF211, DTNBP1, TNFAIP3, PVRIG, GZMM, ZNF410, MTF2, TCF7, DLL1, HAX1,
EVI2A, OR7E156P, LCP1, REPS1, NFKBIE, CCNH, ALDH9A1, CCL4, GLP1R, SLC2A3, TRBC2, ITPKB, CD3E, AOAH, IFITM1, ZBTB48, IL18RAP, GCH1, NPRL2, TAGAP, HLA-C, RP4-583P15.14, LYAR, GLMN, SIRAL2
